pepstatin CTD 00001504
Homo sapiens, Enrichr library DSigDB

Set type: genes related to a drug: targets, kinase assay hits, perturbation signatures and literature links
Resource: http://tanlab.ucdenver.edu/DSigDB/DSigDBv1.0/

Genes (12):
AKT1, APAF1, APOBEC3G, BCL2L1, CTSD, HMGA1, INHBA, MAP1LC3B, PARP1, RECQL, STC1, TNFAIP6
